Cell type: Granulocyte-monocyte progenitor, Undefined
Species: Homo sapiens
Database: CellMarker 2.0
Cell Ontology: CL:0000553
Tissue: Undefined
Condition: normal

Marker genes (6):
- CD34 (CD34 molecule): company (PMID )
- CD38 (CD38 molecule): company (PMID )
- CD45RA: company (PMID )
- FLT3 (fms related receptor tyrosine kinase 3): reported as CD135; company (PMID )
- IL3RA (interleukin 3 receptor subunit alpha): reported as CD123; company (PMID )
- MME (membrane metalloendopeptidase): reported as CD10; company (PMID )
